GO term: proton-translocating NAD(P)+ transhydrogenase activity
Species: Caenorhabditis elegans
Database: Gene Ontology annotations
Description: Catalysis of the reaction: H+(in) + NAD+ + NADPH = H+(out) + NADH + NADP+.
Identifier: GO:0008750
Parent terms: is a proton transmembrane transporter activity; is a oxidoreduction-driven active transmembrane transporter activity; is a active monoatomic ion transmembrane transporter activity
Aspect: molecular function
Evidence codes: IEA electronic annotation

Genes annotated directly (1):
- nnt-1 (NAD(P) transhydrogenase, mitochondrial): enables, IEA
